L-tyrosine:2-oxoglutarate transaminase activity
Canis lupus familiaris, Gene Ontology annotations

Catalysis of the reaction: L-tyrosine + 2-oxoglutarate = 3-(4-hydroxyphenyl)pyruvate + L-glutamate.

Identifier: GO:0004838
Synonyms: L-tyrosine-2-oxoglutarate transaminase activity; L-tyrosine:2-oxoglutarate aminotransferase activity
Parent terms: is a aromatic-amino-acid:2-oxoglutarate transaminase activity
Aspect: molecular function
Evidence codes: IBA biological aspect of ancestor; IEA electronic annotation

Genes annotated directly (1):
- TAT (tyrosine aminotransferase): enables, IEA; IBA
